Set: Pulmonary valves agenesis
Species: Homo sapiens
Database: Enrichr library Rare Diseases AutoRIF ARCHS4 Predictions
Set type: genes associated with a disease
Resource: https://amp.pharm.mssm.edu/geneshot/

Genes (200):
KIRREL1, EXT1, PXDN, COL6A2, CD248, NID2, MAT1A, SPTBN1, HPX, PLG, MMP2, CTIF, CD151, NAGLU, MYL9, COL4A2, PLOD1, TMEM127, MRC2, COL18A1, FGB, C3, CFH, MYO1B, ITIH1,
SDF4, ABL1, LOXL1, LAMB2, IL6ST, DDR2, PARVA, OAF, C1S, IGFBP4, GAS6, TIMP2, KIF13A, MBL2, LMO7, PAH, TAGLN, TPM4, LOX, COL5A1, TLN1, NIBAN2, SCARF2, CCDC80, LOXL2,
CLIC4, PXDC1, SH3PXD2B, ITGB1, FNDC3B, TEAD1, SEC24D, NDST1, LAMP1, SASH1, COL6A1, TNS1, CHPF2, SETD7, NEK7, ATP2B4, SSC5D, EVC, LRP10, SERPINH1, SEC61A1, FERMT2, CAVIN1, SURF4, MST1,
LASP1, COL12A1, MAP4, COL1A2, SPARC, LAMC1, KANK2, COL1A1, HPR, TGOLN2, NID1, F2, LAMA4, FGA, LTBP2, FKBP10, ARHGEF11, COL16A1, FRMD6, TPM2, ZC3H7B, TRAM2, FLNA, COL5A2, C8A,
CHPF, SLC39A7, EPAS1, POFUT2, H6PD, PTK7, CRIM1, ALDH4A1, CPB2, ALB, IL13RA1, SEC16B, ANO6, PLXNB2, FN1, IGF2R, TSPAN9, RCN3, VTN, LRP1, RRBP1, LAMA2, FGL1, COL6A3, MYOF,
ITIH4, SYDE1, TMBIM1, SH3PXD2A, COL3A1, SLC12A4, GPC1, ADAMTS2, ZCCHC24, SLIT3, MYO1C, SERPING1, ACO1, ADGRA2, CNOT12, CDC42EP1, TGFBR2, SLC39A14, ANKRD52, CKAP4, CREB3L1, TBC1D2B, RAB11FIP5, SAMD4A, FURIN,
PCOLCE, C1RL, ARHGEF17, MMP14, PALM2AKAP2, ZSWIM8, OSMR, ANXA6, HDLBP, VASN, ORM2, C4B, MYH9, ITGB5, EHD2, NUCB1, PDGFRB, NOMO1, ZDHHC5, EMILIN1, FBLN2, AOX1, FSTL1, EFEMP2, SNX33,
CDH11, JCAD, ZBTB47, MXRA7, ECE1, FBN1, LAMB1, CALD1, FKBP9, MRGPRF, KIF1C, C8B, ATRN, C1R, TAOK2, C4A, NFE2L1, HEG1, ACTN1, MXRA8, TNS2, BMP1, CDC42BPB, CD81, TNS3
